# histone H2B ubiquitin ligase activity

Organism: Homo sapiens
Source: Gene Ontology annotations
Aspect: molecular function
Evidence codes: IDA direct assay; IEA electronic annotation

Catalysis of the transfer of ubiquitin to a histone H2B substrate.

Genes annotated directly (1):
- MSL2 (MSL complex subunit 2): enables, IDA PMID:21726816; IDA PMID:30930284; IEA

Further genes annotated to more specific terms (1):
RNF20

Identifier: GO:0141054
Parent terms: is a histone ubiquitin ligase activity
Child terms with annotated genes: histone H2B C-terminal K residue ubiquitin ligase activity (1)
